GO term: cellular response to heparin
Species: Canis lupus familiaris
Database: Gene Ontology annotations
Description: Any process that results in a change in state or activity of a cell (in terms of movement, secretion, enzyme production, gene expression, etc.) as a result of a heparin stimulus.
Identifier: GO:0071504
Parent terms: is a response to heparin; is a cellular response to nitrogen compound; is a cellular response to oxygen-containing compound
Aspect: biological process
Evidence codes: ISS sequence or structural similarity

Genes annotated directly (1):
- SOX9 (SRY-box transcription factor 9): involved in, ISS
